CBFB (core-binding factor subunit beta)
Homo sapiens, ChIP-Atlas target genes

Method: ChIP-seq peaks within 1 kb of the transcription start site, averaged over public experiments; at most 1,000 genes are listed

Genes ranked by mean peak score (1000):
SNAP29, PI4KA, CTTN, CYP51A1, POR, GSPT1, PARK7, SNAPC3, ODAD1, IQCH, AAGAB, YY1AP1, DAP3, MYO9B, HAUS8, C20orf203, MTRNR2L8, PTDSS1, FOS, MTERF3, TIGD5, EEF1D, HYLS1, PSIP1, ZNF219,
PPIB, SLC35E2A, C21orf91, CDCA7L, FLCN, SLC35E2B, MTRNR2L2, CNOT6, DOHH, ASH1L, PRKDC, MCM4, POLG, RPN2, MROH8, SPATC1L, GTF2A2, KAZALD1, ATG101, DPP9, DSTYK, NPAS4, DGAT2, FAM8A1, SLC39A13,
ZNF787, MYL12B, FRAT2, DISP3, PAXIP1, FAF2, MTCH1, NOCT, LNPEP, NOL8, CENPP, SS18, NUF2, RITA1, DDX54, EXOSC4, GPR108, GZF1, DNMT1, MYL12A, MIA2, SOD2, SELENOW, ARID5A, ATG16L2,
PIK3R3, TMBIM4, THUMPD3, FAM53C, CDC25C, BTRC, NOTCH2NLC, PRDM10, WASL, FCHSD2, RPL10A, AKIRIN1, DIAPH1, HYAL2, RPS8, LIN54, SEC14L1, KCNAB2, MAGEF1, COA6, TSPAN4, POLR2L, USP15, ZNF627, AFF1,
FRA10AC1, SLBP, TTC33, PRKAG1, EIF3B, PRKCI, MRPS24, RALY, NOTCH2NLA, RFC2, XKR7, TFAM, FRAT1, ARSG, FUS, CCPG1, PIERCE2, TIMM17A, IL6R, INAVA, NDST2, DYNC2H1, SRI, PIKFYVE, TACC1,
ZZZ3, HDAC2, USP30, MPC1, PLEC, EIF1B, GARS1, MARCHF7, SETD1A, NOTCH2, ZBTB45, CCDC88A, FKBP3, RPS3A, COXFA4, ADCY7, DENR, ZFAND3, ANKRD13A, RMND5A, FGR, RNF139, ARL6IP1, NBEAL2, RNF103-CHMP3,
ZNF335, B3GALNT2, UIMC1, BZW2, ANKMY2, COASY, TBL3, FLOT1, MRPS23, IQSEC3, ANKRD12, HDAC1, ZNF397, MTMR4, ULK4, PKNOX1, NDFIP2, PNN, NOTCH2NLB, PGK1, DHX8, CARMIL1, TCP11L2, CLDND2, STK35,
CCNL1, SETD5, BIN2, POLDIP3, ASAH1, VPS37C, LATS1, TAF15, LANCL2, FAM135A, MANBAL, USPL1, HMGB1, DRAP1, C11orf68, GP1BB, PYGO2, LOC101928120, ASNS, PRPF40A, CENPN, PRR19, PAFAH1B3, PPFIA3, C19orf73,
ARL6IP6, RPL22, TPR, ODR4, BRAT1, HHIPL1, CCDC85C, LUC7L2, DENND2D, TARDBP, MAT2A, ATAD2B, FMNL3, H2AX, FOXJ3, ESYT2, DPY19L4, NSFL1C, NTMT1, CHST11, CD55, RWDD1, SEC31A, EXD2, CDKL3,
RMND5B, FBXO33, TPD52L2, GRHL3, PRKACA, BRPF1, MFF, ACAP2, SNX17, EIF2B4, COMMD6, PRDX1, NBPF1, TRIP11, ZNF500, TRIAP1, NFKB2, VPS29, RAD9B, HELZ2, NBN, OXR1, WDR74, RTF2, NDUFAF6,
MSMO1, TMEM267, PTOV1, KDM4B, MED23, UBE2B, RNF149, AURKAIP1, MC1R, UBE2L3, MLST8, PDAP1, BUD31, ESCO1, PEAK3, CEP295, PABPC1, RHBDD3, EWSR1, SFXN5, UFSP2, PMVK, SIRT1, KANSL3, RIMBP3C,
RIMBP3B, SLC50A1, SH3TC1, INAFM2, RASSF2, NCOA3, MAD2L1BP, SF3B2, CLEC16A, SH2D3C, ANKRD13D, AMD1, PCOTH, MIPEP, RCN3, RGS14, SERTAD2, DSE, HEATR5A, ARF3, VTA1, NMBR, HTR5A, RANBP2, RAB37,
ASXL2, PPP5D1P, CALM3, ZC3H6, FAM110A, CNIH1, CDON, SNX3, CENPE, KCTD6, ASXL1, PHRF1, NFE2L1, MRPL21, IGHMBP2, POLR1B, DEF6, COMMD1, ECI1, SRSF5, CCDC7, ORC5, MMS22L, E2F4, FAM76B,
CEP57, NRBF2, FIGNL1, PKIG, EHD1, UPF3A, WDR53, FBXO45, SLC3A2, RAD23A, PTP4A2, ANKRD39, ZGPAT, ARFRP1, ZNG1E, RBSN, TMEM248, ARHGEF17, GNB2, CHIC2, SURF6, DOT1L, ADAM17, RTRAF, STX18,
MAD1L1, GCFC2, TMEM208, FBXL9P, TJP2, PDXDC1, WDR24, CREBZF, USP36, RNFT1, NUP153, ZNFX1, WDR41, ZNF529, RPS3, RAB5IF, NOL4L, SIK2, GSK3B, NDUFB1, CPSF2, STK4, FANCI, RUNX1, PGP,
MTF2, NUP133, KCTD2, FBH1, ATP5PD, ANKRD16, UBALD2, LRPPRC, PGD, TM9SF1, UCHL3, ATP5F1E, ZBED4, TSN, PPA2, TRABD, STX16, PFDN4, EIF2B5, HECTD1, SYVN1, PACSIN2, LZTR1, DOLPP1, PIP4K2B,
TIMM22, GTF2H3, EIF2B1, RPS16, RAD54L2, ATP8A1, TFRC, GABPB1, RAB28, PPP4R3A, HNRNPH1, TNFRSF4, C18orf32, SUGCT, POLI, MPLKIP, RPS20, ABHD2, WDR70, NELFA, TRAF2, WDR45B, MRPL38, CAPNS1, RRM2B,
BRIX1, TADA1, SC5D, CTNNB1, RAB4B, GOLGA5, VPS37A, CNOT7, GORASP2, GADD45B, PCNA, ATP6V0C, ZNF341, PPT1, EPRS1, CSTB, CCDC9, RIN1, IQGAP2, PPP4R3B, H4C15, H4C14, POLR3E, SIRT4, NOP14,
GRK4, ANPEP, EIF4A3, REXO2, STAT1, PDRG1, NFKBIA, YARS1, RBM18, PCM1, MRRF, POFUT2, NCBP2AS2, NCBP2, CENPC, SDCCAG8, CEP170, PROSER3, ZMYM4, RWDD2A, PGM3, ZNG1C, TADA3, MANSC1, HPN,
ARPC4-TTLL3, ARPC4, LRRC59, IMPDH2, CYCS, CNEP1R1, RFESD, MARCHF3, HSPB6, ZNF3, WWOX, OGG1, EED, ATF7-NPFF, ATF7, RPS29, TPM1, SRSF2, MFSD11, LATS2, OPA1, EIF2D, STYXL1, SGK1, PPCDC,
RASSF5, THRAP3, UNK, ICE2, H3-3B, MRPL40, HIRA, PEX3, ADAT2, YJU2B, BCL6, MOB3A, IZUMO4, CYP20A1, C11orf24, TTLL12, BTBD10, QRICH1, BUD13, CEP135, PBRM1, GNL3, COPS4, TMEM39B, SEPTIN9,
CLCN3, CCT8, MSANTD2, ZNF687, SNX18, FBXO4, DCLRE1B, AP4B1, RPS6KA1, IPO13, SEC22C, IPO4, RIMBP3, SMIM14, NKIRAS1, MRTO4, EMC1, LAMP1, DCP1A, LSM2, SKI, THAP9, PTPN4, YWHAQ, NUP214,
CDPF1, RPL36AL, MGAT2, OGA, TMEM260, AP3M2, RAD50, ATXN2L, UFD1, MGAT1, COQ8A, CDC45, BANK1, MCMBP, API5, ATR, CHMP7, STARD3, CDC73, XRRA1, SPCS2, RCN2, ERCC6L2, RNF34, ZKSCAN2,
RNF7, HES1, MSL2, TMEM18, CCT4, TMEM71, PHF20L1, CDC42, TDP2, ACOT13, MRPL16, FAM227A, CBY1, PKN2, IER5, CST3, SYPL1, LRRC32, S100PBP, NUDT15, ERLIN2, SLC25A51, TAS1R1, NOL9, DCLRE1C,
ARL5A, CDK19, HERC3, ZNF584, KDM1A, CMTR1, LCE3A, AARS2, PRMT9, SSR3, GTF2B, ARMC5, NXF1, PPIA, UBA52, CMTM6, THOC1, RNF125, COQ9, CIAPIN1, SARAF, OSBPL8, AP5S1, RPL35, PBLD,
HNRNPH3, ARPC5L, FOXK2, TMEM222, NDUFV1, SLCO4C1, MICU2, INKA2, DDX20, DYNLT2B, RBBP6, ASF1B, INO80, CKAP5, USP32, MTMR12, ZCCHC3, THYN1, ACAD8, SMAD4, SMARCC1, LYRM4, FARS2, BIRC2, SFSWAP,
ZNG1F, PARL, SKIC2, NELFE, ATP6V0D1, POMZP3, ILF3, ADIPOR2, STRADA, RPS10-NUDT3, RPS10, WASHC2C, RAD52, F2RL3, LTV1, NOL7, SDHAF1, PDE2A, C12orf57, TRAPPC3, SKP1, CEP68, RAB24, PRELID1, TRMT6,
MCM8, LGALS1, ZBTB4, SNX5, POLR2A, MGME1, EIF3C, CHMP3, TAF12, RTEL1, SRSF11, DCP1B, CCAR2, RIMOC1, SPRING1, RNFT2, MYLIP, TMEM115, RPS7, SSX2IP, AVPI1, PCMT1, PLEKHM3, PSMF1, CFAP77,
MRPS5, COPS8, APMAP, ATP5F1B, HPS3, SLC33A2, GMCL1, POFUT3, ZNF181, LMNA, CYB5R4, ACSS2, GTF2H2, ADPRS, MAPKAPK5, EIF5, VAPB, SRXN1, CALM1, TSLIG3C, RFX1, YPEL1, TMEM230, MTMR14, AHI1,
TIGAR, SIKE1, MICOS13, HSD11B1L, PSMD5, NCOA4, LENG8, BCL7B, ZNF436, DTWD2, KDM3A, CCNI, RPL12, LRSAM1, PLAG1, MDM4, CHCHD7, GATAD2A, ARL8B, NKTR, RSRP1, SRPRA, PDSS2, GTF2H2C_2, ASB1,
CCDC59, POLR2J3, CAP1, MANF, C6orf89, SKA3, MRPL57, ANKRD46, KRI1, ATP6V0B, NFU1, NRL, SLC33A1, SUCLG1, PPP1R13L, POLR1G, TCAIM, SACM1L, RBM6, WDCP, H2BC11, H2AC11, FAM227B, DTWD1, PDIA6,
TSSC4, SMG5, NAT10, TSTD3P, HM13, HBP1, CFAP418, MRFAP1, BMS1, UNC50, COA5, SLC12A2, ZYG11B, UBE2S, MOSPD3, AHCY, HCK, ATL3, CRBN, CDK5RAP3, PUF60, FAF1, ZMYM5, RAVER1, MCOLN1,
MRPL53, CD164, SMARCD2, KANSL2, ITGB1BP1, DMXL1, CPSF3, PPP1R37, WDR1, BBS2, OST4, OGDH, FLYWCH1, ANXA4, METTL8, ZBED11, DCAF17, ZNG1B, VPS36, UBE2Q1, RPS19, METTL15, KIF18A, CDK12, EIF3CL,
PURB, PPP2R5A, POLR2C, SRSF7, XPO6, CILK1, CHFR, SEC13, ZC3H3, ATP5F1A, HEMK2, LRRC71, H4C12, CTDP1, TUBB4B, FAABTP, SAXO1, RRAGA, BZW1, PPIL4, UBC, TK1, PPP1R21, IDE, BOD1L1,
TRIP6, MCM7, AP4M1, SLC25A40, GLT8D1, DBF4, RUBCN, ATAD3A, TRNT1, PFKFB3, GTF2H2C, MAP2K2, GPAT4, KBTBD6, COG2, UCHL5, RO60, DNAJB1, TNFRSF10D, METTL23, JMJD6, CDIPT, IL10RA, CLTC, CDK5RAP1,
ZFP69B, PAFAH2, RMC1, PRICKLE4, LRRC40, FRS3, CCDC50, INTS12, GSTCD, EXD1, CHP1, BPI, CRNKL1, CFAP61, TRNAU1AP, STAG1, XXYLT1, PPARD, XPC, LSM3, SETX, MIA3, PIGU, PYURF, PIGY,
MEMO1, DYNLL1, DDHD1, MRPS14, LOC100287896, LIPT2, ZBTB37, DPM2, TNPO1, STAU1, SLC25A42, MBLAC1, TOP3B, PPP1R15B, RPL5, MRPS18C, HELQ, CHCHD3, GNA13, R3HCC1, NSUN6, FAM43A, AAK1, SNRNP70, JPT2,
PDK2, GSTO2, KDSR, ARID1A, ARAF, SPCS1, NDUFS3, KBTBD4, SRSF4, RPP14, HTD2, SRP9, FBXO31, RGPD8, RGPD5, CD38, SNRPD1, IARS1, STXBP4, COX11, ASH2L, RPS6, POC1A, SS18L1, PSMA7,
NCBP3, CEBPG, TSPAN32, C11orf21, ADSS2, DBN1, SLC24A1, INTS14, ZDHHC4, RPL18A, C1orf53, FMC1-LUC7L2, UFL1, TMED5, FAM120B, CCDC18, PPM1M, STAM2, PSMD9, HPD, CANX, MRPS31, LAMTOR2, TRAFD1, DIABLO,
WNT10B, QSER1, FRG1, KMT2A, SIGMAR1, CUL5, ATP5MC2, NEURL2, CTSA, NAA16, MTRF1, H4C11, FYRD1, TAF1B, IDI1, KPNB1, PC, COMTD1, SLC16A3, STARD10, MKRN2, LOC101928764, DUS4L-BCAP29, DUS4L, COG5
